Disease: autosomal dominant intellectual developmental disorder 66
Species: Drosophila melanogaster
Database: Alliance of Genome Resources disease annotations
Description: An autosomal dominant intellectual developmental disorder characterized by global developmental delay with mildly to moderately impaired intellectual development and mild speech delay that has material basis in heterozygous mutation in the ATP2B1 gene on chromosome 12q21.
Identifier: DOID:0061039
Synonyms: ATP2B1-RELATED DISORDER; autosomal dominant mental retardation 66; MRD66
Parent terms: is a autosomal dominant intellectual developmental disorder
Evidence codes: IEA electronic annotation

Associated genes (1):
- PMCA (plasma membrane calcium ATPase): implicated via orthology, IEA based on ATP2B1 (Hsa)
